# Iron binding capacity total measurement

Organism: Homo sapiens
Source: DisGeNET, all sources
Class: Laboratory Procedure

Score 0.1 to 0.3 (20):
- MYRF (myelin regulatory factor)
- TMEM258 (transmembrane protein 258)
- CYP21A2 (cytochrome P450 family 21 subfamily A member 2)
- EPHB1 (EPH receptor B1)
- HFE (homeostatic iron regulator)
- TF (transferrin)
- CMAHP (cytidine monophospho-N-acetylneuraminic acid hydroxylase, pseudogene)
- SLC17A2 (solute carrier family 17 member 2)
- DNAJC13 (DnaJ heat shock protein family (Hsp40) member C13)
- RAB6B (RAB6B, member RAS oncogene family)
- CARMIL1 (capping protein regulator and myosin 1 linker 1)
- TMEM108 (transmembrane protein 108)
- UBA5 (ubiquitin like modifier activating enzyme 5)
- SLC44A4 (solute carrier family 44 member 4)
- LMLN (leishmanolysin like peptidase)
- CPNE4 (copine 4)
- INHCAP (inhibitor of carbonic anhydrase pseudogene)
- LINC00240 (long independently transcribed non-coding RNA 240)
- IQCJ-SCHIP1 (IQCJ-SCHIP1 readthrough)
- NPHP3-ACAD11 (NPHP3-ACAD11 readthrough (NMD candidate))

UMLS: C1283048
